Organism: Homo sapiens
Source: miEAA, miRTarBase mature

microRNAs (5):
- hsa-miR-302b-3p
- hsa-miR-27a-3p
- hsa-miR-494-5p
- hsa-miR-124-3p
- hsa-miR-27b-3p

microRNA set: DPYD
